COPII vesicle coat
Homo sapiens, Harmonizome dataset GO Cellular Component Annotations 2025

One of two multimeric complexes that forms a membrane vesicle coat. COPII is best characterized in S. cerevisiae, where the subunits are called Sar1p, Sec13p, Sec31p, Sec23p, and Sec24p. Vesicles with COPII coats are found associated with endoplasmic reticulum (ER) membranes at steady state. (Gene Ontology, GO_0030127)

Link: http://amigo.geneontology.org/amigo/term/GO:0030127
Set type: cellular component
Association: gene-cellular component associations from curated gene annotations
Measurement: association by literature curation

Genes (16):
CIDEB, KLHL12, PDCD6, PEF1, SAR1A, SAR1B, SEC13, SEC23A, SEC23B, SEC24A, SEC24B, SEC24C, SEC24D, SEC31A, SEC31B, TMED7
